Organism: Homo sapiens
Source: Harmonizome dataset GO Biological Process Annotations 2023
Set type: biological process
Association: gene-biological process associations from curated gene annotations
Measurement: association by literature curation

Genes (17):
STXBP1 BAIAP3 NLGN2 NALCN APEX1 NPAS4 USP46 NPS ZDHHC12 ZDHHC3 CNTNAP4 SYN3 ADRA1D DRD2 SLC38A1 CLN3 NLGN1

Gene list: regulation of synaptic transmission, GABAergic
Any process that modulates the frequency, rate or extent of GABAergic synaptic transmission, the process of communication from a neuron to another neuron across a synapse using the neurotransmitter gamma-aminobutyric acid (GABA). (Gene Ontology, GO_0032228)
Link: http://amigo.geneontology.org/amigo/term/GO_0032228
